# Progenitor cell, Fetal thymus

Organism: Homo sapiens
Source: CellMarker 2.0
Tissue: Fetal thymus
Condition: normal

Marker genes (1):
- SPINK2 (serine peptidase inhibitor Kazal type 2): experiment (PMID 31604687)

Cell Ontology: CL:0011026
Papers: Single-Cell RNA Sequencing Resolves Spatiotemporal Development of Pre-thymic Lymphoid Progenitors and Thymus Organogenesis in Human Embryos. Immunity 2019 (PMID 31604687)
